# delta DNA polymerase complex

Organism: Xenopus laevis
Source: Gene Ontology annotations
Aspect: cellular component
Evidence codes: IEA electronic annotation

A multimeric DNA polymerase enzyme complex which differs in composition amongst species; in humans it is a heterotetramer of four subunits of approximately 125, 50, 68 and 12kDa, while in S. cerevisiae, it has three different subunits which form a heterotrimer, and the active enzyme is a dimer of this heterotrimer. Functions in DNA replication, mismatch repair and excision repair.

Genes annotated directly (3):
- pold2.L (polymerase (DNA directed), delta 2, accessory subunit L homeolog): part of, IEA
- pold3.L (polymerase (DNA-directed), delta 3, accessory subunit L homeolog): part of, IEA
- pold1.L (polymerase (DNA directed), delta 1, catalytic subunit L homeolog): part of, IEA

Identifier: GO:0043625
Synonyms: delta-DNA polymerase complex
Parent terms: is a DNA polymerase complex; is a nuclear protein-containing complex; part of nuclear replisome
